Keutel syndrome
Homo sapiens, GenCC gene-disease validity submissions

Identifier: MONDO:0009495

Genes (1):
- MGP (matrix Gla protein): strong (autosomal recessive, Ambry Genetics); definitive (autosomal recessive, ClinGen) PMID:9052783 PMID:9916809; strong (autosomal recessive, Labcorp Genetics (formerly Invitae)) PMID:9052783 PMID:9916809; supportive (autosomal recessive, Orphanet) PMID:9916809 PMID:15810001; 2 more
